adenylate cyclase-activating G protein-coupled receptor signaling pathway
Saccharomyces cerevisiae S288C, Gene Ontology annotations

A G protein-coupled receptor signaling pathway in which the signal is transmitted via the activation of adenylyl cyclase activity which results in an increase in the intracellular concentration of cyclic AMP (cAMP). This pathway is negatively regulated by phosphodiesterase, which cleaves cAMP and terminates the signaling.

Identifier: GO:0007189
Synonyms: adenylate cyclase-activating GPCR signaling pathway; G protein signaling, adenylate cyclase activating pathway; G protein signaling, adenylyl cyclase activating pathway; G protein signalling, adenylate cyclase activating pathway; G protein signalling, adenylyl cyclase activating pathway; G-protein signaling, adenylate cyclase activating pathway
Parent terms: is a adenylate cyclase-modulating G protein-coupled receptor signaling pathway
Aspect: biological process
Evidence codes: IBA biological aspect of ancestor; IDA direct assay; IMP mutant phenotype; IPI physical interaction

Genes annotated directly (4):
- RAS1 (Ras family GTPase RAS1): involved in, IDA PMID:3891097
- GPA2 (guanine nucleotide-binding protein subunit alpha): involved in, IPI with CYR1 PMID:16924114; IMP PMID:9628870; IBA
- PDE2 (3',5'-cyclic-nucleotide phosphodiesterase PDE2): involved in, IMP PMID:8391474
- PDE1 (3',5'-cyclic-nucleotide phosphodiesterase PDE1): involved in, IMP PMID:9880329

Genes annotated directly: involved in, IBA (5):
BCY1, GPR1, TPK1, TPK2, TPK3
